# RPSA

Organism: Homo sapiens
Source: Enrichr library BioPlex 2017
Set type: proteins that physically interact with the named protein or belong to its complex
Resource: http://bioplex.hms.harvard.edu/

Genes (24):
BMS1, CDR2, CDR2L, DHX57, DKC1, H1-1, KRR1, PURB, RPL26L1, RPS17, RPS2, RPS21, RPS27A, RPS3, RPSA2, RRS1, UTP23, YBX1, ZCRB1, ZNF121, ZNF335, ZNF358, ZNF574, ZNF777
